Organism: Mus musculus
Source: miEAA, miRTarBase mature

microRNAs (2):
- mmu-miR-324-3p
- mmu-miR-24-3p

microRNA set: Mmp24
